Organism: Rattus norvegicus
Source: Gene Ontology annotations
Aspect: biological process
Evidence codes: IBA biological aspect of ancestor; IDA direct assay; IEA electronic annotation; IMP mutant phenotype; ISO sequence orthology; ISS sequence or structural similarity

Genes annotated directly (17):
- Prkcb (protein kinase C, beta): involved in, IDA PMID:11714718
- Pip4k2a (phosphatidylinositol-5-phosphate 4-kinase type 2 alpha): involved in, ISS; IEA; ISO
- Inppl1 (inositol polyphosphate phosphatase-like 1): involved in, IMP PMID:11692174
- Inpp5k (inositol polyphosphate-5-phosphatase K): involved in, IBA; IEA; ISO
- Ptprf (protein tyrosine phosphatase, receptor type, F): involved in, IMP PMID:8557682
- Gsk3a (glycogen synthase kinase 3 alpha): involved in, IDA (occurs in myotube) PMID:8524413; IEA; ISO
- Rela (RELA proto-oncogene, NF-kB subunit): involved in, IMP PMID:18073321
- Ybx1 (Y box binding protein 1): involved in, IMP PMID:12554649
- Rps6kb1 (ribosomal protein S6 kinase B1): acts upstream of or within, ISO | involved in, IMP PMID:18952604; IEA; ISO
- Prkaa1 (protein kinase AMP-activated catalytic subunit alpha 1): involved in, IMP PMID:20501641
- Ptpre (protein tyrosine phosphatase, receptor type, E): involved in, IDA PMID:15738637; IEA; ISO
- Nucb2 (nucleobindin 2): involved in, IDA PMID:22486620
- Grb10 (growth factor receptor bound protein 10): involved in, IBA; ISO
- Ahsg (alpha-2-HS-glycoprotein): involved in, IDA PMID:2766355
- Irs1 (insulin receptor substrate 1): involved in, IMP PMID:15069075
- Grb14 (growth factor receptor bound protein 14): involved in, IMP PMID:18657188; IDA PMID:9748281; IBA; ISO
- Gsk3b (glycogen synthase kinase 3 beta): involved in, IDA (occurs in myotube) PMID:8524413; IEA

Genes annotated directly: acts upstream of or within, ISO (13):
Mir143, Lonp1, Gpr21, Socs1, Lmbrd1, Prkca, Zfp592, Ankrd26, Ncoa5, Rps6kb2, Socs3, Trim72, Nucleolin

Genes annotated directly: involved in, ISO (12):
- Ptprj (protein tyrosine phosphatase, receptor type, J)
- Cul7 (cullin 7)
- Lep (leptin)
- Kank1 (KN motif and ankyrin repeat domains 1)
- Enpp1 (ectonucleotide pyrophosphatase/phosphodiesterase 1)
- Il1b (interleukin 1 beta)
- Mir15b (microRNA 15b)
- Prkcd (protein kinase C, delta)
- Rbx1 (ring-box 1)
- Fbxw8 (F-box and WD repeat domain containing 8)
- Prkcz (protein kinase C, zeta)
- Mir195 (microRNA 195)

Genes annotated directly: involved in, IEA; ISO (7):
- Blvrb (biliverdin reductase B)
- Mstn (myostatin)
- Nck1 (NCK adaptor protein 1)
- Pid1 (phosphotyrosine interaction domain containing 1)
- Slc27a4 (solute carrier family 27 member 4)
- Tns2 (tensin 2)
- Trib3 (tribbles pseudokinase 3)

Genes annotated directly: involved in, ISS; ISO (5):
- Prkcq (protein kinase C, theta)
- Pip4k2b (phosphatidylinositol-5-phosphate 4-kinase type 2 beta)
- Ptpn2 (protein tyrosine phosphatase, non-receptor type 2)
- Ucn2 (urocortin 2)
- Pip4k2c (phosphatidylinositol-5-phosphate 4-kinase type 2 gamma)

Shown not to apply (1):
- Grb7 (growth factor receptor bound protein 7): involved in, IBA

GO term: negative regulation of insulin receptor signaling pathway
Any process that stops, prevents, or reduces the frequency, rate or extent of insulin receptor signaling.
Identifier: GO:0046627
Synonyms: down regulation of insulin receptor signaling pathway; down-regulation of insulin receptor signaling pathway; downregulation of insulin receptor signaling pathway; negative regulation of insulin receptor signalling pathway
Parent terms: is a negative regulation of signal transduction; is a regulation of insulin receptor signaling pathway; is a negative regulation of cellular response to insulin stimulus
Regulates: negatively regulates insulin receptor signaling pathway
